Organism: Mus musculus
Source: Alliance of Genome Resources disease annotations
Evidence codes: IEA electronic annotation

Associated genes (1):
- Syn1 (synapsin I): implicated via orthology, IEA based on SYN1 (Hsa)

Disease: X-linked epilepsy with variable learning disabilities and behavior disorders
An epilepsy characterized by epilepsy with variable learning disabilities and behavioral disorders in some patients that has material basis in heterozygous or hemizygous mutation in the SYN1 gene on chromosome Xp11.3-p11.2.
Identifier: DOID:0112122
Synonyms: EPILX; EPILX1; X-linked bathing epilepsy; X-linked epilepsy 1 with variable learning disabilities and behavior disorders; X-linked epilepsy-learning disabilities-behavior disorders syndrome; X-linked epilepsy with reflex bathing seizures
Parent terms: is a Epilepsy, X-linked, with or without impaired intellectual development and dysmorphic features
